Gene list: GOBP_VASCULAR_ASSOCIATED_SMOOTH_MUSCLE_CONTRACTION
Species: Homo sapiens
Database: MSigDB 2026.2.Hs, GO biological process
Description: vascular associated smooth muscle contraction
Exact source: GO:0014829

Members (22):
- ATP2B1 (ATPase plasma membrane Ca2+ transporting 1)
- ADRA2B (adrenoceptor alpha 2B)
- DOCK5 (dedicator of cytokinesis 5)
- CALHM5 (calcium homeostasis modulator family member 5)
- MYL9 (myosin light chain 9)
- PIK3C2A (phosphatidylinositol-4-phosphate 3-kinase catalytic subunit type 2 alpha)
- ZDHHC21 (zDHHC palmitoyltransferase 21)
- RAP1GDS1 (Rap1 GTPase-GDP dissociation stimulator 1)
- HTR2A (5-hydroxytryptamine receptor 2A)
- MAP2K1 (mitogen-activated protein kinase kinase 1)
- MYLK (myosin light chain kinase)
- MIR21 (microRNA 21)
- SLC8A1 (solute carrier family 8 member A1)
- OXGR1 (oxoglutarate receptor 1)
- EDN3 (endothelin 3)
- CD38 (CD38 molecule)
- STUB1 (STIP1 homology and U-box containing protein 1)
- EDNRB (endothelin receptor type B)
- EDNRA (endothelin receptor type A)
- EDN2 (endothelin 2)
- DOCK4 (dedicator of cytokinesis 4)
- EDN1 (endothelin 1)
